absent stylohyoid muscle
Mus musculus, Mouse Genome Informatics, Mammalian Phenotype annotations of single-gene genotypes

absence of the slender suprahyoid muscle lying anterior and superior of the posterior belly of the digastric muscle that elevates and retracts the hyoid bone, elongating the floor of the mouth during swallowing

Identifier: MP:0030150
Parent terms: is a abnormal stylohyoid muscle morphology

Genes whose perturbation gives this phenotype (1):
- Hoxa2 (homeobox A2): Hoxa2<tm1Ipc>/Hoxa2<tm1Ipc> PMID:7903601
